Organism: Candida albicans SC5314
Source: Gene Ontology annotations
Aspect: molecular function
Evidence codes: IBA biological aspect of ancestor; IEA electronic annotation

Genes annotated directly (1):
- HTS1: enables, IEA; IBA

GO term: histidine-tRNA ligase activity
Catalysis of the reaction: ATP + L-histidine + tRNA(His) = AMP + diphosphate + L-histidyl-tRNA(His).
Identifier: GO:0004821
Synonyms: histidyl-tRNA synthetase activity
Parent terms: is a aminoacyl-tRNA ligase activity
